# methyl-CpG binding

Organism: Xenopus laevis
Source: Gene Ontology annotations
Aspect: molecular function
Evidence codes: IDA direct assay; ISS sequence or structural similarity

Binding to a methylated cytosine/guanine dinucleotide.

Genes annotated directly (5):
- cdx1.S (caudal type homeobox 1 S homeolog): enables, ISS
- lrwd1.L (leucine-rich repeats and WD repeat domain containing 1 L homeolog): enables, ISS
- tet3.L (tet methylcytosine dioxygenase 3 L homeolog): enables, IDA PMID:23217707
- tet3.S (tet methylcytosine dioxygenase 3 S homeolog): enables, IDA PMID:23217707
- zbtb33.S (zinc finger and BTB domain containing 33 S homeolog): enables, IDA PMID:15543138

Identifier: GO:0008327
Parent terms: is a nucleotide binding; is a sequence-specific DNA binding
